Nr1h3 (nuclear receptor subfamily 1, group H, member 3)
Mus musculus, ChIP-Atlas target genes

Method: ChIP-seq peaks within 1 kb of the transcription start site, averaged over public experiments; at most 1,000 genes are listed

Genes ranked by mean peak score (1000):
Srebf1, Sspn, Gramd1b, Fasn, Cdiptos, Cdipt, Oga, Phrf1, Tigd5, Eef1d, Rpl19, Kcnab2, Gipc1, Pfdn4, Mlst8, Fus, Nphp4, Uqcrh, Lrrc41, Cspp1, Cops5, Lrpprc, Cmc2, Cenpn, Fam227a,
Cby1, Atg101, Rab28, Uchl3, Eed, Ptcd3, Polr1a, Pknox1, Spata17, Gpatch2, Nr6a1, Dohh, Tada3, Arpc4, Polr1g, Paxip1, Them6, Aldh4a1, Asah1, Prkci, Uros, Bccip, Abca1, Calm3, Rita1,
Ddx54, Ptcd2, Mrps27, Frat1, Mat2a, Utp14b, Acsl3, Smc3, Tbc1d17, Akt1s1, Lsg1, Taf15, Hdac2, Septin11, Slbp, Prkdc, Mcm4, Frat2, Fbxo33, Srek1ip1, Cwc27, Hyal2, Galnt10, Tcp11l2, Bzw2,
Ankmy2, Get3, Cln8, Cct5, Atpsckmt, Pik3r3, Nmral1, Ndufb1, Cpsf2, BC005537, Selenop, Cd164, Nol8, Cenpp, Psip1, Rhbdd3, Ewsr1, Dgat2, Tst, Mpst, Fanci, Atg12, Ap3s1, Abcg1, Tmem260,
Mrps11, Mrpl46, Rnasek, Rpl22, Mblac1, Cnot6, Ppm1l, Wasf2, Atrnl1, Ift27, Dpp9, Gnb2, Atp8a1, Sash1, Dnmt1, Git2, Selenow, Polg, Sigmar1, Ankrd13a, Slc35e2, Mgrn1, Raly, Hexim1, Fam53c,
Myl12a, Eif3b, Flcn, Ptdss1, Mterf3, Uba1, Srpk2, Noct, Bzw1, Uqcrq, Fuz, Ptov1, Gnas, Oxr1, Timeless, Srxn1, Map7d1, Cenpe, Cfap77, Fos, Tbc1d5, Utp18, Mbtd1, Dlst, Fkbp3,
Diaph1, Sod2, Atp6v0c, Fam43a, Mtmr14, Prdm10, Gripap1, Hap1, Por, Tcf12, Timm17b, Pqbp1, Cul2, Tspan4, Polr2l, Myl12b, Madd, Dcps, Polr2a, Tmem198b, Dnajc14, Mocs3, Dpm1, Frmd6, Frrs1,
Spen, Ssrp1, Rmnd5a, Ppt2, Zdhhc5, Fam110a, Ap5s1, Abhd16a, Prpf40a, Arl6ip6, Hspa1l, Hspa1a, Syn1, Ift140, Cramp1, Cdt1, Asmt, Rpn2, Mroh8, Sri, Hdac1, Dut, Wrap53, Trp53, Hyi,
Siah1b, Pip4k2b, Syne1, Dedd2, Rnf145, Fosl1, Ube2a, Cfap126, Lyrm1, Dcun1d3, Mlec, Dbp, Plxna3, Prdx2, Fbxl15, Syvn1, Pex39, Gpr108, Tmco4, Inava, Ube2b, Smarcal1, Cdk17, Arl2, Zfp27,
Oasl1, Brat1, Zdhhc14, Akirin1, Steep1, Phka2, Apoc1, Osgin1, Calhm6, Lancl2, Atf7, Rps29, Csnk1d, Atg16l2, Capns1, Ufsp2, Cfap96, Mid1ip1, Ppfia3, Rps7, Fchsd2, Cdk16, Stat5b, Ccr1, Slc15a3,
Bbs9, Ephb2, Pik3cd, Smc1a, Ribc1, Uba7, Rpl27, Krcc1, Tcp11, Luc7l2, Ibtk, Chmp3, Rpl13, Zfp300, Lgals3, Meis1, Gbp9, Pyroxd1, Cideb, Surf2, Surf1, Wasf1, Cdc40, Mia2, Kmt5c,
Il1a, Gabarapl1, Pafah1b3, Dynlrb1, Pip5k1c, Trp53inp2, Cd302, Gpr35, Per2, Zfand3, Ddx39b, Dap3, Ptprf, Eeig2, Rpl7a, Med22, Idh1, Selenoh, Dnaja3, Zfp513, Wdfy1, Vmp1, Wasl, Atg4c, Rpl32,
Hspa1b, Chid1, Pygo2, Nfkbia, Ccdc85c, Tecpr2, Cinp, Plekho2, Rab40c, Zfp383, Rpl17, Supt4a, Rps6, Rpl11, Paqr7, Yif1b, Ndst2, Mis18a, Rbbp6, Pnn, Rpl29, Rnf220, Rtkn2, Rps8, Dhx8,
Lipe, Nlrp3, Ttk, Vps28, Hrh1, Esyt2, Arhgef9, Tmem198, Chpf, Ttc12, Rps14, L3hypdh, Jkamp, Rps3a1, Rpl8, Ss18, Haus4, Slc49a4, Msr1, Zfp142, Bcs1l, Raver1, Uchl1, Rpl9, Lias,
Cd14, H4c3, Rnps1, Ogt, E2f3, Selenoi, Cst3, Gmfb, Lipn, Gatad1, Ss18l1, Psma7, Rpl5, Dhrs9, Zbed4, Rps15, Cdca7l, Ppfibp2, Cct4, Tnrc6b, Rpl31, Rarb, Rcc1l, Pira6, Cox7a1,
Rell1, Kctd2, Atp5pd, Rpl23, Rpl36, Tmcc3, Naip5, Chd8, E2f8, Pmvk, Rpl10a, Churc1, Slc2a4, C3, Adcy7, Cox5b, Tnfsf13b, Rps17, Ear3, Ear12, Or8g2, Naip7, Naip6, Mpeg1, Guf1,
Ndufa5, Asb15, Atp1a3, Pira7, Pira4, Pira11, Gm14548, Pafah2, Zbtb22, Rhoh, Ptpn22, Vsig8, 2300009A05Rik, Eif4g3, Eprs1, Hemk1, Zmynd12, Ppcs, Rps10, Gdi2, Pnpla6, Hdhd3, Nqo1, Rps24, H4c18,
Matcap1, Slc25a51, Ado, Rpl24, Zfp335, Nlrp1b, Gbp7, Als2, Rhobtb1, Nfe2, Snrpb, Eif4g1, Trem2, Pum1, Zfp944, Zfp758, Rpl26, Gadd45a, Chd9, Mcph1, Mrpl3, Eef2, Pdik1l, Neurl3, Hgf,
Zfp943, Zfp942, Prrc2a, Alkbh7, Elk1, Ube2f, Gbp4, Cd300lf, Msrb1, Rab9, Haao, St6galnac6, Naip2, H2-Q9, H2-Q7, Tor3a, Slc39a1, Akt2, Rack1, Prkn, Pacrg, Ube2j2, Arl14ep, Clcn4, Hjurp,
A730008H23Rik, Rab11fip1, Bcl6, Gas7, Wdfy2, Fbrs, D16Ertd472e, Tsga10, Rrp8, Ilk, Tpbg, Comt, Rbm43, Eif3d, Coq10b, Cops3, Sat1, Fblim1, Dnase2a, Sphk2, Yipf5, Rpl15, Nkiras1, Sf3b3, Cog4,
Fam20b, Rps2, Golim4, Cyp4f18, Mrpl39, Crem, Ppp2r2a, H4c4, Mcur1, Pdhb, Igsf6, Hal, Pola1, Rab14, Rab3gap2, Ebp, Tmem154, Zfp811, Wdfy3, Slc38a7, Osbpl9, Zbtb21, Clec12a, Tpcn2, Cfap221,
Gns, Mbd6, Tmem229b, H2-Q8, H2-Q6, Slc11a1, Zfp628, C3ar1, Soat2, Hmga1b, Hmga1, Zfp719, Wrnip1, H4c14, Nf1, Trim69, Map3k4, Acsl1, Poll, Dpcd, Clasp1, Rpl18, Clec4a1, Zfp219, Bcl2a1d,
Pde7b, Cdk4, Crebzf, Ms4a7, Rbm27, Pilra, Camp, Abhd11, Kbtbd7, Nup50, Rffl, Wdr36, Vrk1, Ebi3, Ralgds, Prr5l, Picalm, Npc2, Isca2, Abhd14b, Abhd14a, Ddit3, Pdrg1, Rab12, Nbr1,
Brca1, Nfam1, H4c9, F10, C1qc, Ifi203, Ube2q1, Ptgr2, Pdp2, Tmem150b, Scrib, Rangap1, Prrc2b, Celsr3, Rpl6, Gpr84, Arpin, Ctse, Rassf1, H4c17, S100a8, Il1rn, Usp9x, Csf2rb, Vps52,
Rps18, Vps13d, Arsg, Bckdk, Slfn5, Eif4e, Rmnd1, Pla1a, Dcph1, Bank1, Gas2l3, Dennd1b, Naa35, Zfand4, Tlr4, P2ry6, Rapgef5, Slc26a6, Zfp541, Polq, Iqch, Aagab, Rab32, C5ar2, Poc1a,
Taok3, Txnrd1, Fcgr1, Dedd, Ikbkg, Adamts13, Tmem135, Orai1, Dcaf1, Ptpn12, Pabpc1, Ndufb6, Bcl2a1b, Dennd4b, Nphp3, Rps3, Prkrip1, Cfp, Pkia, Mctp1, Trpm2, Kctd11, Ift46, Ttc41, Sh3bp4,
Nme1, Fam168a, Cox18, H4f16, Commd6, Ccl3, G6pdx, Mfn2, Vamp1, Ifitm6, Bcl2a1a, Mast2, Smyd3, Ifngr2, Tgm2, Slc45a4, Ncbp3, H4c2, Dnaja1, Parvg, Sirt6, Cers6, Arhgap24, Vopp1, Ccl24,
Plpp1, Cpt2, Hook2, Gosr1, Arhgef1, Trim13, Rps5, Hsp90b1, H4c8, Gcc1, Mefv, Acox3, Elp5, Ctdnep1, Trf, Ppat, Paics, Shld1, Retreg1, C130050O18Rik, Pdss1, Mnd1, Med23, P2ry14, Ino80d,
Npas4, Cyrib, Pgghg, Me2, Ube2l6, Tank, Sema4d, Slc17a8, Colgalt1, Birc2, Zfp36l2, Plat, Ypel5, Samd9l, Dhx58, Trim47, Filip1l, Tut4, Hexim2, Jdp2, Ehd4, Shc1, Cks1b, Septin6, Or5v1,
Hcst, Spag9, Ablim1, Cep63, Anapc13, Zfp607b, Wdr45b, Tnni2, Lilrb4b, Mx2, Kifc1, Gbp2, Eif4a1, N4bp2l1, Cebpb, Cd53, Cln3, Apobr, Naprt, Patl1, Spty2d1, Rpl7, Arl11, Pilrb1, Clp1,
Tmc6, Setd1a, Zranb3, Rbms2, R3hdm1, Rchy1, Slc41a1, Arhgap11a, Nckap1l, Ctbs, Csk, Gpam, Taf1a, Ankrd24, Slc17a5, Fbp2, Trem3, Ypel4, Dph5, Mtmr4, Cenpa, Bin1, Fzr1, Sema6b, Arpp19,
Zfp35, Fads2, Rfx5, Il23a, Ctnna1, Fcrlb, Accs, Nceh1, Cox5a, Hpgds, Tchhl1, Man1c1, Tgif1, Tef, Akt1, Cdk14, Trak1, Sorbs1, Tnfsf14, Actr2, Aqp9, Lilrb4a, Prss50, Nfat5, Flot1,
Cpeb3, Furin, Acer3, Gm38396, Slc6a12, Dmpk, Clec4a3, Upp2, Parp16, Ca13, Tbc1d31, Ift57, Ccdc181, Gadd45gip1, Pradc1, Cct7, Orai2, Lims1, Zfp97, Ago2, Acyp2, Got2, Rnf115, Polr3c, Cox14,
Cltc, Adra1a, Cd300a, Trim37, Lmbr1l, C2cd2, Mocs1, Lpp, Cipc, Vmn2r4, Cyth1, Spop, Rpl35a, Lrsam1, Iqcg, Vat1, Dhdh, Snx15, Mapk14, Galnt9, Ppp4r3b, Znrf1, Malt1, Neil1, Eif4ebp1,
Zbtb40, Tbc1d25, Baz1b, Ugt1a6b, Pank3, Akr1b7, Sft2d2, Rpl35, Clec4e, Tmem140, Rassf5, H2bc4, H2ac6, Plxnd1, Zfp41, Atg10, Polr1has, Polr1h, Atxn7l3b, Pip5k1a, Ubap1, Mageb3, Ctdspl2, Cnpy3, Fgd4,
Gcdh, Unc119, Hgd, S100a10, Ptk2, Mmp12, Mtif3, Dctpp1, Arhgap9, Ndufs8, Trib1, Afg3l2, Ppp1r12b, Sh3tc1, Ankrd37, Ampd3, Isg20, Ltbr, Kat7, Fyco1, Gm5165, Atp5mc2, Zfp580, Pgk1, Trim30a,
Ccdc186, Ccm2, Lair1, Akap11, Spaca9, Ccnt2, Degs1, Cflar, Mrpl12, Gpcpd1, Atox1, Ugt1a6a, Olr1, Rbm18, Mrrf, Agpat4, Ska3, Mrpl57, Or10aa1, Bri3, Amz2, Wdr48, Rad51ap1, Ferry3, Xtbd1,
Wdfy4, Dtx3l, Tob2, Marchf1, Esco1, Ap4e1, Slc9a1, Opa3, Ifit3b, Xrn1, Slc35d1, Sh3glb1, Pea15a, Gcnt2, Slfn2, Rbks, Brms1, Babam2, Fcna, Ppp1r3b, Ehd1, Pcbp2, Hrob, Naglu, Fdxr,
Uck1, Sack1f, Clec2d, Asgr2, Naa80, Rps15a, Sbf2, Supt6, Sdf2, Samsn1, Ncor2, Stat6, Dynlt4, Btbd19, Aoah, Pex2, Tomm70a, Fmn1, Cd1d2, Arid5a, Arglu1, Mfn1, Top3b, Rtp4, Hint3,
Ddx20, Birc3, Rab5if, Qtrt2, Ccdc191, Seh1l, Rpl38, Katnb1, Toe1, Mutyh, Zfp7, Slc16a6, Dennd6b, C1qa, Rab5c, Nup54, Zfp433, Gm32687, Uba3, Sp140, Smarcd2, Slc6a19, Pik3cg, H1f4, Atp5mc3
